Organism: Homo sapiens
Source: miEAA, NPInter mature

microRNAs (3):
hsa-miR-1298-5p, hsa-miR-205-5p, hsa-miR-488-3p

microRNA set: AC105342.1
